dilated cardiomyopathy 1AA
Homo sapiens, Alliance of Genome Resources disease annotations

A dilated cardiomyopathy that has material basis in mutation in the ACTN2 gene on chromosome 1q43.

Identifier: DOID:0110428
Synonyms: CARDIOMYOPATHY, DILATED, 1AA, WITH OR WITHOUT LEFT VENTRICULAR NONCOMPACTION; CMD1AA
Parent terms: is a autosomal dominant disease; is a dilated cardiomyopathy
Evidence codes: IAGP association of genotype and phenotype

Associated genes (1):
- ACTN2 (actinin alpha 2): implicated, IAGP
